Organism: Homo sapiens
Source: Enrichr library Azimuth 2023
Set type: marker genes of a cell type
Resource: https://azimuth.hubmapconsortium.org/

Genes (9):
PDE1C, STAC2, ACSM3, BMPR1B, ATP6V0D2, TFCP2L1, CLNK, HEPACAM2, ST14

Set: Fetal Development-L1-PDE1C ACSM3 Positive Cells
